Organism: Homo sapiens
Source: Probes & Drugs

Targets (5):
- ADAM17 (ADAM metallopeptidase domain 17): biochemical pActivity 8.66
- MMP1 (matrix metallopeptidase 1): biochemical pActivity 5.38
- MMP13 (matrix metallopeptidase 13): biochemical pActivity 7.62
- MMP14 (matrix metallopeptidase 14): biochemical pActivity 6.14
- MMP2 (matrix metallopeptidase 2): biochemical pActivity 7.31

Compound: PD084008
